Organism: Caenorhabditis elegans
Source: Gene Ontology annotations
Aspect: molecular function
Evidence codes: IBA biological aspect of ancestor

Genes annotated directly (1):
- mog-1: enables, IBA

GO term: 3'-5' RNA helicase activity
Unwinding of an RNA helix in the 3' to 5' direction, driven by ATP hydrolysis.
Identifier: GO:0034458
Synonyms: 3' to 5' RNA helicase activity; ATP-dependent 3' to 5' RNA helicase activity; ATP-dependent 3'-5' RNA helicase activity
Parent terms: is a RNA helicase activity
